# GOBP_SHORT_CHAIN_FATTY_ACID_CATABOLIC_PROCESS

Organism: Homo sapiens
Source: MSigDB 2026.2.Hs, GO biological process

short-chain fatty acid catabolic process

Members (6):
- ACADS (acyl-CoA dehydrogenase short chain)
- CES1 (carboxylesterase 1)
- PCCB (propionyl-CoA carboxylase subunit beta)
- PCCA (propionyl-CoA carboxylase subunit alpha)
- MCEE (methylmalonyl-CoA epimerase)
- PHYH (phytanoyl-CoA 2-hydroxylase)

Exact source: GO:0019626
